Organism: Homo sapiens
Source: Human Phenotype Ontology gene annotations

Genes with this phenotype in their diseases (14):
- ADNP (activity dependent neuroprotector homeobox): ADNP-related multiple congenital anomalies - intellectual disability - autism spectrum disorder (OMIM:615873, 1/10)
- ALPL (alkaline phosphatase, biomineralization associated): infantile hypophosphatasia (OMIM:241500)
- ARL6IP6 (ARF like GTPase 6 interacting protein 6): Cutis marmorata telangiectatica congenita (ORPHA:1556, very frequent)
- COL2A1 (collagen type II alpha 1 chain): Spondylometaphyseal dysplasia, 'corner fracture' type (ORPHA:93315, frequent)
- EXT1 (exostosin glycosyltransferase 1): Multiple osteochondromas (ORPHA:321, occasional)
- EXT2 (exostosin glycosyltransferase 2): Multiple osteochondromas (ORPHA:321, occasional)
- FN1 (fibronectin 1): Spondylometaphyseal dysplasia, 'corner fracture' type (ORPHA:93315, frequent)
- GNA11 (G protein subunit alpha 11): Cutis marmorata telangiectatica congenita (ORPHA:1556, very frequent)
- LAMA5 (laminin subunit alpha 5): bent bone dysplasia syndrome 2 (OMIM:620076, 2/3)
- MMP13 (matrix metallopeptidase 13): metaphyseal chondrodysplasia, Spahr type (OMIM:250400); Spondyloepimetaphyseal dysplasia, Missouri type (ORPHA:93356, frequent); Metaphyseal chondrodysplasia, Spahr type (ORPHA:2501, very frequent)
- NOG (noggin): multiple synostoses syndrome 1 (OMIM:186500)
- PPIB (peptidylprolyl isomerase B): osteogenesis imperfecta type 9 (OMIM:259440)
- PTBP1 (polypyrimidine tract binding protein 1): STAD syndrome (OMIM:621495, 1/23)
- SLC26A2 (solute carrier family 26 member 2): Atelosteogenesis type II (ORPHA:56304, frequent)

Phenotype: Short lower limbs
Shortening of the legs related to developmental hypoplasia of the bones of the leg.
Identifier: HP:0006385
Synonyms: Short legs
Parent terms: is a Lower limb undergrowth
